Disease: cone dystrophy
Species: Xenopus tropicalis
Database: Alliance of Genome Resources disease annotations
Description: A retinal disease that is characterized by the loss of cone cells, the photoreceptors responsible for both central and color vision.
Identifier: DOID:0050795
Synonyms: retinal cone dystrophy
Parent terms: is a retinal disease
Child terms with annotated genes: cone dystrophy with supernormal rod responses (1); retinal cone dystrophy 4 (1); achromatopsia 6 (1)
Evidence codes: IEA electronic annotation

Associated genes (1):
- yap1 (Yes associated protein 1): implicated via orthology, IEA based on Yap1 (Mmu)

Further genes annotated to more specific terms (3):
cacna2d4, pde6h, kcnv2
